Organism: Mus musculus
Source: miEAA, miRTarBase mature

microRNAs (1):
- mmu-miR-3065-5p

microRNA set: Zfp945
